Gene list: MP_INCREASED_HEART_LEFT_VENTRICLE_WALL_THICKNESS
Species: Mus musculus
Database: MSigDB 2026.2.Mm, Mammalian Phenotype Ontology
Description: increase in the depth of the cardiac wall of the heart left ventricle
Exact source: MP:0021157

Members (16):
Ecsit, Cav3, Atp2a2, Adm, Cav1, Gpld1, Mir503hg, Igf2r, Mmp9, Cox14, Cmtm3, Idua, Lamp2, Des, Fkbp1b, Lbx1
